Organism: Homo sapiens
Source: Harmonizome dataset TISSUES Text-mining Tissue Protein Expression Evidence Scores
Set type: tissue
Association: protein-tissue associations from automated text-mining of biomedical literature
Measurement: association by text-mining

Genes (169):
DEFB4A, CA9, CXCL8, DEFB1, TLR2, CAMP, IVL, IL1B, PCNA, TLR4, CCL20, HBD, DEFB103A, ICAM1, ITGB4, DEFB103B, CDH1, FN1, KRT4, EXOC3, EXOC2, HBB, CLPB, IL1A, MOAP1,
ITGB1, AMELY, FLG, AMELX, KRT10, KRT14, KRT8, ITGB8, ITGB6, IL6, FGFR2, ITGB7, ANKK1, SLPI, FMOD, ITGA11, CEACAM7, KRT5, TLR9, LBP, ATP13A1, LAMB2, DNAJC5, TLR6, TNF,
FDCSP, MMP13, KRT1, NUB1, KRT18, PSPH, ANXA5, NR1I2, MMP9, SDC1, CASP3, BSG, CLDN15, SOCS6, CCL13, S100A9, IGHG1, ADSL, KRT13, IL19, RNASE7, KRT19, HGFAC, ITGA6, HACD1,
CEMP1, ODAM, GJB5, NME3, NME4, S100A8, ITGA3, TGM3, PXN, MET, MYL6, MMP1, F2RL1, SEMA5A, FGF7, TUFT1, JAK1, NRG2, BGN, DEFB104B, DSC1, EEA1, NLRP2, ITGB2, CLDN1,
PTGS2, DSG1, DUSP4, BPIFA2, CLDN7, P2RX7, GIN1, MBD1, HGF, CLPP, ERP29, TLR10, MMP2, GJA1, S1PR1, SPP1, CCL2, TGFB3, RALA, PHF20, LAMC2, MIRLET7B, ITGB3, FGF17, PCSK9,
PTPN2, BIRC2, CLDN4, BHLHE22, PLG, BCAM, FBL, H2AX, DCN, TGM1, HMGB1, IL17A, STATH, PNMA1, CD1A, HRK, MIR203A, IRAK3, LY96, BAX, TIA1, RNPEP, TGM2, DICER1, TLR1,
BIRC3, NME2, MKI67, KIF5B, VCL, CEACAM5, EGFR, TLR5, CD68, FBLL1, ALPG, ALPL, ALPP, HECA, CXCL2, CCN2, CXCR1, GADD45G, CCR6

Gene set: gingival epithelium
A stratified squamous epithelium consisting of a basal layer; it is keratinized or parakeratinized. (BRENDA Tissue and Enzyme Source Ontology, BTO_0004998)
